Organism: Homo sapiens
Source: Enrichr library PFOCR Pathways 2023
Set type: genes read from a pathway figure of a published paper
Resource: https://pfocr.wikipathways.org/

Genes (9):
AK1, EGFR, EPHA2, JUP, MET, OCLN, RAN, REN, REN1

Set: PMC2206598 F4
Study: PMC2206598
